Organism: Homo sapiens
Source: Harmonizome dataset GO Biological Process Annotations 2023
Set type: biological process
Association: gene-biological process associations from curated gene annotations
Measurement: association by literature curation

Genes (13):
- SMAD3 (SMAD family member 3)
- DDX5 (DEAD-box helicase 5)
- DROSHA (drosha ribonuclease III)
- SMAD2 (SMAD family member 2)
- METTL3 (methyltransferase 3, N6-adenosine-methyltransferase complex catalytic subunit)
- NCBP2 (nuclear cap binding protein subunit 2)
- PUS10 (pseudouridine synthase 10)
- NCBP1 (nuclear cap binding protein subunit 1)
- SRSF3 (serine and arginine rich splicing factor 3)
- DGCR8 (DGCR8 microprocessor complex subunit)
- SRRT (serrate, RNA effector molecule)
- GARS1 (glycyl-tRNA synthetase 1)
- HNRNPA2B1 (heterogeneous nuclear ribonucleoprotein A2/B1)

Gene list: primary miRNA processing
Any process involved in the conversion of a primary microRNA transcript into a pre-microRNA molecule. (Gene Ontology, GO_0031053)
Link: http://amigo.geneontology.org/amigo/term/GO_0031053
